GO term: establishment of left/right asymmetry
Species: Xenopus laevis
Database: Gene Ontology annotations
Description: The initial formation of the type asymmetry in an organism's body plan or part of an organism with respect to the left and right halves.
Identifier: GO:0061966
Parent terms: is a determination of left/right symmetry
Aspect: biological process
Evidence codes: IMP mutant phenotype

Genes annotated directly (5):
- bicc1.L (BicC family RNA binding protein 1 L homeolog): acts upstream of or within, IMP PMID:34531379
- bicc1.S (BicC family RNA binding protein 1 S homeolog): acts upstream of or within, IMP PMID:34531379
- dand5.L (DAN domain family member 5, BMP antagonist L homeolog): acts upstream of or within, IMP PMID:34531379
- dand5.S (DAN domain family member 5, BMP antagonist S homeolog): acts upstream of or within, IMP PMID:34531379
- dicer1.L (dicer 1, ribonuclease III L homeolog): acts upstream of or within, IMP PMID:34531379
